# Gustatory lacrimation

Organism: Homo sapiens
Source: Human Phenotype Ontology gene annotations

Gustatory lacrimation results from an aberrant innervation of fibers from the seventh cranial nerve to the pterygopalatine ganglion which are destined originally for the submandibular ganglion. This aberrant innervation leads to uncontrollable tearing while eating or in anticipation of a meal.

Genes with this phenotype in their diseases (6):
- MAFB (MAF bZIP transcription factor B): Duane retraction syndrome (ORPHA:233, occasional)
- CHN1 (chimerin 1): Duane retraction syndrome (ORPHA:233, occasional)
- SIX1 (SIX homeobox 1): branchiootorenal syndrome 1 (OMIM:113650, 1/17); BOR syndrome (ORPHA:107, occasional)
- SALL4 (spalt like transcription factor 4): Duane retraction syndrome (ORPHA:233, occasional)
- EYA1 (EYA transcriptional coactivator and phosphatase 1): branchiootorenal syndrome 1 (OMIM:113650, 1/17); BOR syndrome (ORPHA:107, occasional)
- SIX5 (SIX homeobox 5): BOR syndrome (ORPHA:107, occasional)

Identifier: HP:0100274
Parent terms: is a Lacrimation abnormality; is a Abnormal cranial nerve physiology
